Organism: Homo sapiens
Source: ChEA3 tissue library, skin
Content: genes co-expressed with the factor in samples of this tissue

Co-expressed genes (300):
AC131263.1, NECTIN4-AS1, AC004824.1, AC004824.2, AC008759.1, AC090154.1, FANCD2OS, COLEC11, AC007347.1, AL645728.1, AC006335.11, AC004953.1, AL132640.1, RASL10B, AL691477.1, IGHVII-20-3, FTLP6, IGHVII-30-43, CTB-159G17.3, FRMPD3, AC005086.2, AC013474.4, RP5-1198O20.5, AC073657.1, AL365202.1,
MEI1, CTB-159G17.4, UGT2B4, VSTM1, AC093826.1, DIRAS2, AL353898.1, TMEM145, IGHVII-23-1, IZUMO2, MATK, AC087392.1, RP11-506B6.7, CNPY4, HSCB, LA16C-17H1.3, C12orf43, KLRC1, RP11-346I3.2, RP13-198D9.4, RP11-624J6.2, CICP12, BEND7, CTSW, ACTG1P9,
VENTXP4, SLC12A3, HSD11B1L, RP11-339B9.1, AL596220.1, NAGPA, ARHGDIG, RP11-234A1.1, NYAP2, EBNA1BP2, RP11-10F11.4, FRMPD1, CTD-2651B20.5, ADGRD2, AL353662.1, RPSAP36, TBC1D30, OR10V3P, CARM1LP, AL354828.2, APOC1P1, SNUPN, LRMDA, RP11-260N14.1, TTLL10,
RP11-124D2.7, TMEM150B, CLEC3A, SLC25A21, RPL29P25, NPHS1, CATIP, AC005176.2, TCTN2, SNRPA1, RP11-44D5.1, RPL7P41, PNLIPP1, BLACE, GTF2IP11, RP11-132M7.2, AC073072.1, CH17-60O17.11, IGHVII-44-2D, LRRC36, PLA2G2C, RP11-2I17.1, ANKRD16, KRT18P60, ELOCP33,
WFDC8, ARL16, AKR1D1, CD22, RP13-580B18.1, ZNF552, AC105339.1, TBC1D27P, SEMA6B, AC006509.4, RHBG, UBA52P5, FADS6, YWHAQP5, TRIM46, HSFY1, AC009967.3, SLC52A3, TBXA2R, PCDHGA1, CTB-167G5.6, RPL3P13, AC069542.1, RP11-12D5.5, CLEC4M,
FBXW10, ZNF169, INGX, LILRB1, PABIR3, AL355480.3, MT1P3, MTND1P10, SLC25A34, DYDC1, PLAAT3, ANOS2P, RP11-397G5.2, SYNE4, RP11-209M4.1, ILKAP, AC016712.1, NGF, MTCO1P25, FLJ42102, AC008914.1, ARL6IP1P1, AC005086.3, OPN1SW, AC073610.5,
NMUR1, RP11-1042B17.1, MRPS28, AC007969.4, DBIP1, RP1-232L24.1, RP11-244H18.4, RPL21P44, LCTL, SLIRP, RP1-217P22.2, RP11-1348G14.1, SPATA33, HERC4, GDF5-AS1, GLRA1, RP11-551L14.4, AC012454.4, RPL21P40, KCNJ11, SNRPBP1, SDHAF4, ZNF283, SPATA31A7, ALG1,
CCDC24, FLT3LG, KCTD19, ELP6, TARS3, TERB2, E2F3P2, MDS2, AL049794.1, SLC30A2, OCEL1, NSRP1, DBNDD2, RP11-23E10.4, KRT8P49, RP1L1, SIDT1, LRRC74BNL, MRPS17P1, TMEM105, C5AR1, LINC03042, GOLGA8IP, RP11-193H5.8, CEACAM22P,
CH17-13I23.3, BNIP3P28, MTND4LP1, MRPL45, EXD1, SPACA6, UNGP1, RP1-223H12.5, NPAP1P2, CENPBD1P, RP11-572P18.1, AKR1B1P6, LLNLR-285B5.1, CTC-539A10.7, KLC4, LPO, MIEF2, SLC7A9, TAF1L, SIVA1, ZNF707, RP11-274E7.2, PIGHP1, HMGB1P8, SCIMP,
ARL11, AC244489.1, NIM1K, AARSD1, RP11-333E13.4, AP006285.1, AP006285.2, CARNS1, RP11-234N17.1, RP11-19G24.2, ARL5C, LRTOMT, LRRD1, GRM6, PDZD7, RP11-851M3.1, AQP6, RP11-347J14.4, FAM133CP, COX6B2, POLN, CTD-3105H18.18, ADAMTS6, C2orf92, DACT3,
NPIPA8, AC074019.2, ZNF157, ABCC6, ZNF843, PSG8, RPL21P41, LGALS4, TRIP4, CTD-3107M8.2, DPH1, TAF3, PSMD10P2, DCBLD1, EEF1E1, SEC14L4, CMB9-22P13.1, MTUS2, GATA2, PA2G4P3, MCRIP2, CACNB3, AC111200.2, HSPE1P10, SLAMF6,
COPS6, NMNAT1, RP11-347C12.3, AC107081.1, CCNB3P1, FAM153CP, ANXA13, NOSIP, AC092933.4, CLLU1, CACNA1F, NOS2P3, CTB-1144G6.5, RP11-270M14.1, RPA4, RP11-359P18.2, CLPS, VSIG1, HAMP, DNAJB13, RTBDN, SLC9A7P1, TMEM266, CPT1C, FGD5P1

Transcription factor: MESP2 (mesoderm posterior bHLH transcription factor 2)
